Organism: Rattus norvegicus
Source: miEAA, GO Annotations indirect mature

microRNAs (2):
- rno-miR-132-3p
- rno-miR-139-5p

microRNA set: calcium channel activity (GO:0005262)
